Organism: Gallus gallus
Source: Gene Ontology annotations
Aspect: biological process
Evidence codes: IBA biological aspect of ancestor

Genes annotated directly (1):
- LGMN (legumain): involved in, IBA

GO term: vacuolar protein processing
Protein processing that takes place in the vacuole. Most protein processing in the vacuole represents proteolytic cleavage of precursors to form active enzymes.
Identifier: GO:0006624
Parent terms: is a protein processing
